NAD-dependent protein depalmitoylase activity
Macaca mulatta, Gene Ontology annotations

Catalysis of the reaction: N6-octadecanoyl-L-lysyl-[protein] + NAD+ + H2O = octadecanoyl-ADP-D-ribose + L-lysyl-[protein] + nicotinamide.

Identifier: GO:0140774
Parent terms: is a acyltransferase activity, transferring groups other than amino-acyl groups
Aspect: molecular function
Evidence codes: IEA electronic annotation

Genes annotated directly (2):
- SIRT6 (sirtuin 6): enables, IEA
- SIRT2 (sirtuin 2): enables, IEA
